# cell surface receptor protein serine/threonine kinase signaling pathway

Organism: Bos taurus
Source: Gene Ontology annotations
Aspect: biological process
Evidence codes: IBA biological aspect of ancestor; IEA electronic annotation

The series of molecular signals initiated by an extracellular ligand binding to a receptor on the surface of the target cell where the receptor possesses serine/threonine kinase activity, and ending with the regulation of a downstream cellular process, e.g. transcription.

Genes annotated directly: involved in, IBA (13):
AKAP11, AKAP3, BMP15, BMP3, ECSIT, GDF10, GDF15, GDF9, INHA, INHBA, INHBB, INHBC, INHBE

Genes annotated directly: involved in, IEA (15):
- ACVR1 (activin A receptor type 1)
- ACVR1B (activin A receptor type 1B)
- ACVR1C (activin A receptor type 1C)
- ACVR2A (activin A receptor type 2A)
- ACVR2B (activin A receptor type 2B)
- ACVRL1 (activin A receptor like type 1)
- AMHR2 (anti-Mullerian hormone receptor type 2)
- BMPR1A (bone morphogenetic protein receptor type 1A)
- BMPR1B (bone morphogenetic protein receptor type 1B)
- BMPR2 (bone morphogenetic protein receptor type 2)
- GDF5 (growth differentiation factor 5)
- LY6G6E (lymphocyte antigen 6 complex, locus G6E)
- RUNX2 (RUNX family transcription factor 2)
- TGFBR1 (transforming growth factor beta receptor 1)
- TGFBR2 (transforming growth factor beta receptor 2)

Further genes annotated to more specific terms (69):
WFIKKN2, CITED2, LTBP3, SLC39A5, CDH5, CHRD, SACK1G, NODAL, DDX5, CDKN2B, CRIPTO, BMP7, MEGF8, BMP8A, HIVEP1, A0A3Q1ME67, APPL2, BMP6, USP15, STAT3, BMP8B, ZFYVE9, SMAD3, BMP5, BMP2,
FSHB, SMAD2, JUN, HIPK2, TMEM100, SCX, SMAD7, TGFBR3, MSTN, SMAD5, ITGB5, FOS, NOG, GDF11, SMAD9, GDF6, SRC, MAPK3, BMP10, RGMA, BMP4, ARRB2, SOSTDC1, GCNT2, LEFTY1,
FOXH1, TGFB1, NLK, SIRT1, SMAD1, AMH, ENG, ATF2, HPGD, TGFB2, GDF7, SMAD4, GDF2, NFIA, GDF3, LRRC32, RGCC, HJV, ZYX

Identifier: GO:0007178
Synonyms: transmembrane receptor protein serine/threonine kinase signalling pathway
Parent terms: is a enzyme-linked receptor protein signaling pathway
Child terms with annotated genes: SMAD protein signal transduction (10); transforming growth factor beta receptor superfamily signaling pathway (82); anti-Mullerian hormone receptor signaling pathway (4)
